microRNA set: purine nucleotide transmembrane transporter activity (GO:0015216)
Species: Mus musculus
Database: miEAA, GO Annotations indirect mature

microRNAs (1):
mmu-let-7b-5p
